# SK-CO-1

Organism: Homo sapiens
Source: Harmonizome dataset Sanger Dependency Map Cancer Cell Line Proteomics
Set type: cell line
Association: gene-cell line associations by differential expression of genes across cell lines
Measurement: protein expression by mass spectrometry

cell line derived from Colorectal Carcinoma Metastasis (Cell Model Passports, SIDM01096)

Higher abundance (99):
- ACAA1 (acetyl-CoA acyltransferase 1)
- ACAA2 (acetyl-CoA acyltransferase 2)
- ACOX1 (acyl-CoA oxidase 1)
- AK3 (adenylate kinase 3)
- ALDH1B1 (aldehyde dehydrogenase 1 family member B1)
- ALDH2 (aldehyde dehydrogenase 2 family member)
- ALDH3A2 (aldehyde dehydrogenase 3 family member A2)
- AMACR (alpha-methylacyl-CoA racemase)
- ANKHD1 (ankyrin repeat and KH domain containing 1)
- ANKRD22 (ankyrin repeat domain 22)
- ATG16L1 (autophagy related 16 like 1)
- ATP1A1 (ATPase Na+/K+ transporting subunit alpha 1)
- BRCC3 (BRCA1/BRCA2-containing complex subunit 3)
- C1D (C1D nuclear receptor corepressor)
- C2CD2 (C2 calcium dependent domain containing 2)
- CAMKK2 (calcium/calmodulin dependent protein kinase kinase 2)
- CANT1 (calcium activated nucleotidase 1)
- CDCA2 (cell division cycle associated 2)
- CEACAM1 (CEA cell adhesion molecule 1)
- CEACAM5 (CEA cell adhesion molecule 5)
- CROCC (ciliary rootlet coiled-coil, rootletin)
- DDT (D-dopachrome tautomerase)
- DHRS4 (dehydrogenase/reductase 4)
- DHRS7 (dehydrogenase/reductase 7)
- DLD (dihydrolipoamide dehydrogenase)
- DLST (dihydrolipoamide S-succinyltransferase)
- DNAJC1 (DnaJ heat shock protein family (Hsp40) member C1)
- DOCK6 (dedicator of cytokinesis 6)
- EIF1B (eukaryotic translation initiation factor 1B)
- FDXR (ferredoxin reductase)
- FIS1 (fission, mitochondrial 1)
- FURIN (furin, paired basic amino acid cleaving enzyme)
- FXN (frataxin)
- GFM1 (G elongation factor mitochondrial 1)
- GGH (gamma-glutamyl hydrolase)
- GMDS (GDP-mannose 4,6-dehydratase)
- GNPNAT1 (glucosamine-phosphate N-acetyltransferase 1)
- H2AC3P (H2A clustered histone 3, pseudogene)
- HIBCH (3-hydroxyisobutyryl-CoA hydrolase)
- HPDL (4-hydroxyphenylpyruvate dioxygenase like)
- INF2 (inverted formin 2)
- KIAA0319L (KIAA0319 like)
- KIAA1671 (KIAA1671)
- L2HGDH (L-2-hydroxyglutarate dehydrogenase)
- LAMP1 (lysosome associated membrane protein 1)
- LAMTOR3 (late endosomal/lysosomal adaptor, MAPK and MTOR activator 3)
- LGALS3BP (galectin 3 binding protein)
- LOC105375028 (uncharacterized LOC105375028)
- LOC442389
- MBD1 (methyl-CpG binding domain protein 1)
- ME2 (malic enzyme 2)
- MED12 (mediator complex subunit 12)
- MED13 (mediator complex subunit 13)
- MGAT5 (alpha-1,6-mannosylglycoprotein 6-beta-N-acetylglucosaminyltransferase)
- MIA2 (MIA SH3 domain ER export factor 2)
- MIF (macrophage migration inhibitory factor)
- MIPEP (mitochondrial intermediate peptidase)
- MLEC (malectin)
- MYO5B (myosin VB)
- NIPSNAP1 (nipsnap homolog 1)
- NR2C2 (nuclear receptor subfamily 2 group C member 2)
- NT5C3A (5'-nucleotidase, cytosolic IIIA)
- PCCA (propionyl-CoA carboxylase subunit alpha)
- PCCB (propionyl-CoA carboxylase subunit beta)
- PDIA4 (protein disulfide isomerase family A member 4)
- PEX19 (peroxisomal biogenesis factor 19)
- PLEKHG3 (pleckstrin homology and RhoGEF domain containing G3)
- POLR1B (RNA polymerase I subunit B)
- POR (cytochrome p450 oxidoreductase)
- PTCD1 (pentatricopeptide repeat domain 1)
- RAF1 (Raf-1 proto-oncogene, serine/threonine kinase)
- RANBP2 (RAN binding protein 2)
- RDH11 (retinol dehydrogenase 11)
- RNF149 (ring finger protein 149)
- RNY3P9 (RNY3 pseudogene 9)
- SBF1 (SET binding factor 1)
- SEC62 (SEC62 preprotein translocation factor)
- SLC12A2 (solute carrier family 12 member 2)
- SLC12A9 (solute carrier family 12 member 9)
- STXBP4 (syntaxin binding protein 4)
- SUCLA2 (succinate-CoA ligase ADP-forming subunit beta)
- SYNJ2BP (synaptojanin 2 binding protein)
- SYPL1 (synaptophysin like 1)
- TARS2 (threonyl-tRNA synthetase 2, mitochondrial)
- TBCD (tubulin folding cofactor D)
- TCP11L1 (t-complex 11 like 1)
- TM7SF3 (transmembrane 7 superfamily member 3)
- TMEM201 (transmembrane protein 201)
- TMEM59 (transmembrane protein 59)
- TMEM63A (transmembrane protein 63A)
- TMX1 (thioredoxin related transmembrane protein 1)
- TRMT5 (tRNA methyltransferase 5)
- TTC19 (tetratricopeptide repeat domain 19)
- VN1R110P (vomeronasal 1 receptor 110 pseudogene)
- VTI1B (vesicle transport through interaction with t-SNAREs 1B)
- VWA8 (von Willebrand factor A domain containing 8)
- WDR13 (WD repeat domain 13)
- ZBTB32 (zinc finger and BTB domain containing 32)
- ZDHHC20 (zDHHC palmitoyltransferase 20)

Lower abundance (97):
CTNNBL1, CKAP2, ATAD3B, ZNF557, IRF3, PLCL2, CMSS1, ARID1B, CHLSN, ALPG, RABGEF1, ANAPC16, FILIP1, PPP2R5D, MOCS1, MMAA, TUBB8, POLR2B, TRIM21, FXR1, DNASE1L1, CHMP7, FCRLA, CTNNA1, HDAC6,
POLDIP3, VAMP3, IRF4, ISY1, AASTH16, AAMP, NLRP1, OAS3, PARVA, CSTF1, AQR, NOL8, F3, NPHS1, SETD7, MAEA, OPA3, DBR1, XYLB, ZC3H18, SIRT5, ELMO2, NOTCH2, MIR3910-2, C5orf15,
UAP1, NR2C2AP, RFC2, HBS1L, ZWILCH, SP100, ATP2A3, SNAPC4, TRMT61A, MGAT1, LAMA1, ELL, GPATCH11, NRGN, CRELD1, NCAPD2, CHORDC1, LMAN1, C5orf22, CCDC43, TRAJ9, EXOSC3, DCAF8, MLST8, CLCN3,
MAD2L1, GLMN, TERF2IP, COX19, SRXN1, ZNF622, GTF3C2, MYO5C, RECQL, EPB41, MAP3K20, FOXC1, PFN2, DNAJC8, TAOK2, ARFGEF3, BCAS2, PLD2, RUNX2, TRMT61B, EPN1, SPEN

Link: https://cellmodelpassports.sanger.ac.uk/passports/SIDM01096
